Non-Functioning Pituitary Gland Neoplasm
Homo sapiens, DisGeNET, all sources

UMLS: C0338078
Class: Neoplastic Process

Score 0.3 or more (2):
MEN1, AIP

Score 0.1 to 0.3 (4):
CDKN1B, CDKN1A, CDKN2B, CDKN2C

Score below 0.1, mostly text-mined (50):
GH1, BRD2, IGF1, PRL, SST, SSTR2, ADM, AKT1, CCND1, CDK2, CDKN2A, DRD2, EGFR, ESR1, FGFR2, FSHR, GATM, GNAI2, GNAS, HSD11B1, ITGA6, ITGB4, LIF, PIK3CA, PIK3CB,
PIK3CD, PIK3CG, POMC, SSTR1, SSTR4, SSTR5, TGFB1, TP53, NR2C2, TRHR, TBX19, USP14, PTTG1, BCL2L11, PREB, GADD45G, SLC27A2, WIF1, PART1, SNED1, MEG3, MIB1, QTRT1, EPIST, H3P10
